Transcription factor: TBX21 (T-box transcription factor 21)
Species: Homo sapiens
Database: ChEA3 tissue library, all tissues
Content: genes co-expressed with the factor in samples of this tissue

Co-expressed genes (300):
RNPEPL1, KIR2DL1, BFSP1, PARP15, RAB29, AC090498.1, MRPL23, UBA52P6, ERMARD, ITGAL, FCRL6, TGS1, RPL27AP, GIMAP7, PEX14, CTD-2375G15.1, RPL29P11, UMPS, RUNX3, CCDC159, CX3CR1, RPL24P8, SLC35D2, RP11-613F7.1, RPL7AP31,
PRF1, H1-2, LAT, GZMH, NSFP1, NDUFA3, LAIR2, MAGOH, RPL23AP37, S1PR5, LSM8, MOK, SH2D3C, HLA-E, SLC22A3, RP4-583P15.15, GIMAP4, RPL5P22, RP11-475C16.1, AC006386.1, AC012005.1, ZNF321P, ACTG1P9, ZGPAT, CCDC92,
FGR, MAPK7, NAA38, C1RL, SNTG2, MTREX, EIF5AP2, VSTM1, SPAAR, ZNF184, AP1S3, IL18BP, TMEM214, DOK2, CYFIP2, VAV1, TIPE2, RP11-234N17.1, AC079834.1, STING1, RP5-1120P11.4, LPXN, CACNA2D2, INTS6L, RP11-159H22.1,
PRKX, BCL2L14, EBF4, RP11-621K7.1, ARHGAP30, CORO1A, THEMIS2, HSPA8P9, FGFBP2, ING4, HIVEP3, ZNF497, XKR5, AC068522.4, LYRM4, IGHMBP2, IARS2P1, AIRE, CD247, CD244, KIFC3, IL2RB, IKZF1, RPL29P33, PASK,
APOBR, RPL7AP34, PCGF1, FAAP24, NDUFA6, WASHC2EP, COX6B2, SEPTIN1, LLGL1, RP13-15M17.1, SNRPD3, ETS1, IFITM2, HLA-A, GPR68, RASAL3, ABHD17A, CD3E, PRR13, TRAF3IP3, HLA-B, AKNA, ADGRE5, PITPNB, SASH3,
IL24, NKG7, NOS3, RASL10B, TRBC2, RP11-583F2.1, P2RY8, TMC6, TGFB1, SP140L, CTD-2192J16.15, CDC42SE1, RC3H1, SELPLG, S1PR4, KIR3DS1, PLAC8, KLRK1, GTF2F1, CD7, WIPF1, ISG20, ZAP70, RAC2, ARHGEF1,
NMT1, UBA52, LCK, RABEPK, EXOSC1, UPB1, TP53RK, TBC1D2B, TSPAN32, WAS, CARD11, RNF166, IL2RG, SUSD3, TRIM6, HLA-C, CASP10, GIMAP1, PPP1R18, ATXN1L, CTD-3092A11.1, NLRC5, PSMB9, HCLS1, ARHGAP45,
FMNL1, IKBKB, FCRL3, GPSM3, ARHGEF3, CCDC88B, LCP2, RP11-691N7.6, CTSW, RASSF5, PRKCH, DNAH17, PTPN6, C1orf74, TNFSF12, GZMM, RORA, TAP1, CD8A, CYTH1, IRF1, CTDSP1, ARHGAP25, EFHD2, MYO1F,
PIK3CD, KLRD1, HEATR6, XPO6, DENND2D, TYK2, SEMA4D, MAP3K7, ANAPC16, RTP4, SH2B3, CSK, CD53, PDE4A, ARL4C, C11orf98, HIGD2A, IL12RB1, RPS23P8, FGD3, APBB1IP, CTC-543D15.1, RRP8, ADCY7, PSTPIP1,
MOB3A, CAPS2, TMC8, LSP1, SUN2, SMAP2, GNLY, LCP1, C11orf21, TBC1D10C, NBEAL2, JAK3, ARHGAP9, LAPTM5, ADAM8, SS18L2, EVI2B, C3orf62, IL10RA, SLFN5, DPEP2, MLLT6, STK38, MYO1G, IL16,
LIMD2, APOBEC3C, RP11-100N21.1, ABTB1, POLR2L, RP11-253E3.1, VSIR, PTPRC, SLC25A42, IL18RAP, RASGRP2, GBP2, AHDC1, BTN3A1, FAM90A17, TXNIP, SH2B1, PSD4, IL32, LY6G5B, GMIP, SIPA1, MIB2, IL17RE, EXOSC2,
FCGR1A, NFAM1, CTC-539A10.7, TTC38, IFNGR1, ICAM3, SYTL3, DENND1C, RMC1, MXD4, ARRB2, CRTC1, ITGAX, RIPOR2, KIR3DL1, CD48, PLCB2, PKN1, CXCR1, AOAH, RGS14, RIN3, TRAPPC6B, ZDHHC18, EXOSC4
